Organism: Drosophila melanogaster
Source: Alliance of Genome Resources curated wild-type expression

Genes expressed here (8):
- Dok (Downstream of kinase): (embryonic stage 12, RNA in situ) PMID:16339186; (embryonic stage 13, RNA in situ) PMID:16339186; 1 more
- e (ebony): (embryonic stage 13, immunohistochemistry) PMID:19715698
- loco (locomotion defects): (embryonic stage 12, in situ reporter) PMID:10704844; (embryonic stage 11, in situ reporter) PMID:10704844; 6 more
- Pvf1 (PDGF- and VEGF-related factor 1): (embryonic stage 12, RNA in situ) PMID:11955438; (embryonic stage 10, RNA in situ) PMID:11955438; 2 more
- Pvr (PDGF- and VEGF-receptor related): (embryonic stage 13, RNA in situ) PMID:11955438; (embryonic stage 12, RNA in situ) PMID:11955438; 1 more
- Sans (Scaffold protein containing ankyrin repeats and SAM domain): (embryonic stage, RNA in situ) PMID:19270738
- Spp (Signal peptide peptidase): (embryonic stage 17, RNA in situ) PMID:15716490; (embryonic stage 16, RNA in situ) PMID:15716490
- vvl (ventral veins lacking): (embryonic stage 14, RNA in situ) PMID:20171201; (embryonic stage 13, RNA in situ) PMID:20171201; 1 more

Further genes annotated to more specific terms (36):
- aft (adrift)
- btl (breathless)
- Cda4 (Chitin deacetylase-like 4)
- CG10936 (uncharacterized protein)
- CG11370 (uncharacterized protein)
- CG11905 (uncharacterized protein)
- CG16786 (uncharacterized protein)
- CG16959 (uncharacterized protein)
- CG18507 (uncharacterized protein)
- CG31523 (uncharacterized protein)
- CG3777 (uncharacterized protein)
- CG6847 (uncharacterized protein)
- Cht10 (Chitinase 10)
- dnd (dead end)
- dysf (dysfusion)
- exp (expansion)
- fj (four-jointed)
- form3 (formin 3)
- kni (knirps)
- Mipp1 (Multiple inositol polyphosphate phosphatase 1)
- mmy (mummy)
- obst-A (obstructor-A)
- Pgant2 (Polypeptide N-Acetylgalactosaminyltransferase 2)
- Rab11 (Rab11)
- robo2 (roundabout 2)
- salm (spalt major)
- sn (singed)
- SP1029 (SP1029)
- tal-1A (tarsal-less 1A)
- tal-2A (tarsal-less 2A)
- tal-3A (tarsal-less 3A)
- tal-AA (tarsal-less AA)
- trh (trachealess)
- wdp (windpipe)
- wgn (wengen)
- zfh2 (Zn finger homeodomain 2)

Structure: tracheal branch primordium
Developing tracheal branch of the embryo.
Identifier: FBbt:00005574
Synonyms: embryonic trachea
Parent terms: is a primordium
Child terms with annotated genes: tracheal dorsal trunk posterior branch primordium (2); tracheal lateral trunk anterior branch primordium (2); tracheal lateral trunk posterior branch primordium (2); tracheal lateral trunk primordium (3); tracheal transverse connective primordium (2); dorsal tracheal branch primordium (3); spiracular tracheal branch primordium (1); ganglionic tracheal branch primordium (3); visceral tracheal branch primordium (12); tracheal dorsal trunk primordium (31)
